# PMC8129147-41398 2021 1400 MOESM1 ESM.docx-1-Table S2 Results Of Secondary IVW MR Analyses Of The Associations Between Cytokines And Growth Factors With Alzheimer S Disease And Hippocampal Volume 1 NR3C2

Organism: Homo sapiens
Source: Enrichr library Rummagene transcription factors
Set type: gene sets mined from supplementary tables of open-access papers
Resource: https://rummagene.com/

Genes (17):
- CXCL9 (C-X-C motif chemokine ligand 9)
- IL1B (interleukin 1 beta)
- MIF (macrophage migration inhibitory factor)
- TNFSF10 (TNF superfamily member 10)
- ICAM1 (intercellular adhesion molecule 1)
- IL18 (interleukin 18)
- IL7 (interleukin 7)
- IL13 (interleukin 13)
- VEGFA (vascular endothelial growth factor A)
- CXCL10 (C-X-C motif chemokine ligand 10)
- HGF (hepatocyte growth factor)
- CCL2 (C-C motif chemokine ligand 2)
- IL5 (interleukin 5)
- CCL27 (C-C motif chemokine ligand 27)
- IL10 (interleukin 10)
- IL17A (interleukin 17A)
- KITLG (KIT ligand)

Study: PMC8129147
